regulation of CD4-positive alpha-beta T cell differentiation
Homo sapiens, miEAA, miRPathDB GO Biological process mature

microRNAs (3):
- hsa-miR-200a-3p
- hsa-miR-200c-3p
- hsa-miR-21-5p
